# podocyte cell migration

Organism: Macaca mulatta
Source: Gene Ontology annotations
Aspect: biological process
Evidence codes: IEA electronic annotation

The orderly movement of a podocyte from one site to another, often during the development of a multicellular organism or multicellular structure. A podocyte is a specialized kidney epithelial cell.

Genes annotated directly: involved in, IEA (6):
- ROCK1 (Rho associated coiled-coil containing protein kinase 1)
- KANK1 (KN motif and ankyrin repeat domains 1)
- ANLN (anillin, actin binding protein)
- TESK1 (testis associated actin remodelling kinase 1)
- KANK2 (KN motif and ankyrin repeat domains 2)
- DAAM2 (dishevelled associated activator of morphogenesis 2)

Identifier: GO:0090521
Synonyms: glomerular visceral epithelial cell migration
Parent terms: is a epithelial cell migration
